Organism: Danio rerio
Source: Gene Ontology annotations
Aspect: molecular function
Evidence codes: ISS sequence or structural similarity

Genes annotated directly (1):
- tmem63c (transmembrane protein 63C): enables, ISS

GO term: osmolarity-sensing monoatomic cation channel activity
Enables the transmembrane transfer of a monoatomic cation by a channel that opens when a change in the osmolarity occurs in the extracellular space of the cell in which the cation channel resides.
Identifier: GO:1990760
Parent terms: is a osmosensor activity; is a monoatomic cation channel activity; is a gated channel activity
